GO term: chiasma assembly
Species: Caenorhabditis elegans
Database: Gene Ontology annotations
Description: The cell cycle process in which a connection between chromatids assembles, indicating where an exchange of homologous segments has taken place by the crossing-over of non-sister chromatids.
Identifier: GO:0051026
Parent terms: is a cellular component assembly; is a meiotic cell cycle process; part of homologous chromosome pairing at meiosis; part of reciprocal meiotic recombination
Aspect: biological process
Evidence codes: IBA biological aspect of ancestor; IMP mutant phenotype; NAS non-traceable author statement

Genes annotated directly (11):
- lis-1 (Lissencephaly-1 homolog): involved in, IMP PMID:17376425
- msh-5 (MutS protein homolog 5): involved in, IMP PMID:11014811; IBA
- pph-4.1 (Serine/threonine-protein phosphatase 4 catalytic subunit 1): involved in, IMP PMID:25340746
- syp-3 (Synaptonemal complex protein 3): involved in, IMP PMID:17565948
- zhp-3 (Zip homologous protein 3): involved in, NAS PMID:29521627
- top-3A (DNA topoisomerase 3): involved in, NAS PMID:27011106
- him-6 (RecQ-like DNA helicase blm-1): involved in, NAS PMID:27011106
- him-14 (MutS protein homolog him-14): involved in, IMP PMID:10545458
- rmh-1 (RecQ-mediated genome instability protein 1 homolog): involved in, IMP PMID:27011106; NAS PMID:27011106
- rmif-2 (RecQ-mediated genome instability protein 2 homolog): involved in, NAS PMID:27011106; IMP PMID:34252074
- zhp-4 (Zip homologous protein 4): involved in, NAS PMID:29521627

Complexes and other annotated entities (2):
- ZHP-3-ZHP-4 meiotic pro-crossover complex: involved in, NAS PMID:29521627
- BTR double Holliday Junction dissolution complex: involved in, NAS PMID:27011106
